Compound: PD229062
Species: Homo sapiens
Database: Probes & Drugs

Targets (7):
- MEN1 (menin 1): biochemical pActivity 4.65
- GBA1 (glucosylceramidase beta 1): biochemical pActivity 4.59
- RAB9A (RAB9A, member RAS oncogene family): biochemical pActivity 5.45
- RORC (RAR related orphan receptor C): biochemical pActivity 5.05
- NPC1 (NPC intracellular cholesterol transporter 1): biochemical pActivity 5.6
- KMT2A (lysine methyltransferase 2A): biochemical pActivity 4.65
- DYRK1A (dual specificity tyrosine phosphorylation regulated kinase 1A): biochemical pActivity 4.84
